# nemaline myopathy 8

Organism: Mus musculus
Source: Rat Genome Database disease ontology annotations
Evidence codes: IAGP association of genotype and phenotype; ISO sequence orthology

A nemaline myopathy characterized by fetal akinesia or hypokinesia, followed by contractures, fractures, respiratory failure, and swallowing difficulties apparent at birth that has material basis in homozygous or compound heterozygous mutation in the KLHL40 gene on chromosome 3p22.

Genes annotated directly (1):
- Klhl40 (kelch-like 40): IAGP from MouseDO; ISO from OMIM; ISO from ClinVar PMID:16199547

Identifier: DOID:0110930
Synonyms: NEM8; nemaline myopathy 8, autosomal recessive
Parent terms: is a autosomal recessive disease; is a nemaline myopathy
